Gene list: N-[2-(2-methyl-1H-indol-3-yl)ethyl]thiophene-2-carboxamide
Species: Homo sapiens
Database: Harmonizome dataset DrugBank Drug Targets
Link: http://www.drugbank.ca/drugs/DB08235
Set type: drug
Association: protein-drug associations by manual literature curation
Measurement: association by literature curation

Genes (7):
- ACTR2 (actin related protein 2)
- ACTR3 (actin related protein 3)
- ARPC1B (actin related protein 2/3 complex subunit 1B)
- ARPC2 (actin related protein 2/3 complex subunit 2)
- ARPC3 (actin related protein 2/3 complex subunit 3)
- ARPC4 (actin related protein 2/3 complex subunit 4)
- ARPC5 (actin related protein 2/3 complex subunit 5)
